Regulator: SMARCC2 (SWI/SNF related BAF chromatin remodeling complex subunit C2)
Species: Homo sapiens
Database: RegNetwork

Targets (41):
- NOVA1 (NOVA alternative splicing regulator 1)
- ANKRD30BL (ankyrin repeat domain 30B like)
- CCT5 (chaperonin containing TCP1 subunit 5)
- USP20 (ubiquitin specific peptidase 20)
- PHYHIP (phytanoyl-CoA 2-hydroxylase interacting protein)
- STAR (steroidogenic acute regulatory protein)
- FADS3 (fatty acid desaturase 3)
- GBA1LP (glucosylceramidase beta 1 like, pseudogene)
- PALS2 (protein associated with LIN7 2, MAGUK p55 family member)
- PEX14 (peroxisomal biogenesis factor 14)
- ROCK1P1 (Rho associated coiled-coil containing protein kinase 1 pseudogene 1)
- FNBP1 (formin binding protein 1)
- NOP53 (NOP53 ribosome biogenesis factor)
- CLEC17A (C-type lectin domain containing 17A)
- ATXN1 (ataxin 1)
- SCN8A (sodium voltage-gated channel alpha subunit 8)
- POLR2C (RNA polymerase II subunit C)
- CD53 (CD53 molecule)
- RELB (RELB proto-oncogene, NF-kB subunit)
- SRGAP3 (SLIT-ROBO Rho GTPase activating protein 3)
- ATPSCKMT (ATP synthase c subunit lysine N-methyltransferase)
- HSH2D (hematopoietic SH2 domain containing)
- MYO16 (myosin XVI)
- NOTCH3 (notch receptor 3)
- SORT1 (sortilin 1)
- ARRB2 (arrestin beta 2)
- RAB3IL1 (RAB3A interacting protein like 1)
- PCDHB5 (protocadherin beta 5)
- BAZ1B (bromodomain adjacent to zinc finger domain 1B)
- LINC00910 (long independently transcribed non-coding RNA 910)
- ERBB3 (erb-b2 receptor tyrosine kinase 3)
- TMEM255B (transmembrane protein 255B)
- SLC4A8 (solute carrier family 4 member 8)
- EBI3 (Epstein-Barr virus induced 3)
- TKFC (triokinase and FMN cyclase)
- ITSN1 (intersectin 1)
- GPR132 (G protein-coupled receptor 132)
- LRPPRC (leucine rich pentatricopeptide repeat containing)
- PTPN7 (protein tyrosine phosphatase non-receptor type 7)
- RIPOR3 (RIPOR family member 3)
- SLC39A5 (solute carrier family 39 member 5)
